GOBP_CELLULAR_RESPONSE_TO_CHEMICAL_STRESS
Mus musculus, MSigDB 2026.2.Mm, GO biological process

cellular response to chemical stress

Exact source: GO:0062197

Members (367):
Abcc9, Abcd1, Abl1, Abl2, Adcyap1r1, Adprs, Agap3, Aif1, Aifm2, Akr1b1, Akt1, Aldh3b1, Alox5, Ambp, Ang, Ankzf1, Anxa1, Apex1, Apoa4, Aqp1, Aqp5, Arl6ip5, Arnt, Atf2, Atf4,
Atg5, Atg7, Atm, Atox1, Atp13a2, Atp1a1, Atp2a2, Atp7a, Axl, Bad, Bdkrb2, Becn1, Bmal1, Bmp4, Bnip3, Brf2, Btk, Cab39, Capn1, Capn3, Car3, Casp1, Casp3, Cat, Cav1,
Cbx8, Ccs, Cd36, Cdk1, Cdkn2a, Cfl1, Chchd2, Chchd4, Clcn2, Cln3, Coq7, Cpe, Crygd, Cryge, Crygf, Cst3, Cul1, Cul3, Cygb, Cyp1b1, Dapk1, Ddias, Ddit3, Ddr2, Ddx3x,
Dhfr, Dhrs2, Dnaja1, Dysf, Ect2, Edn1, Ednra, Efhd1, Eif2s1, Endog, Ep300, Epo, Ercc6l2, Ermp1, Ern1, Errfi1, Etv5, Ezh2, Fabp1, Fads2, Fancc, Fancd2, Fas, Fbln5, Fbp1,
Fbxo31, Fer, Fos, Foxa1, Foxo1, Foxo3, Foxo4, Foxp1, Fut8, Fxn, Fxyd2, Fyn, G6pd2, G6pdx, Gch1, Gdf15, Ggt1, Glrx, Glrx2, Gpr37, Gpr37l1, Gpx1, Gpx2, Gpx3, Gpx4,
Gpx5, Gpx6, Gpx7, Gpx8, Gsr, Hdac1, Hdac2, Hdac6, Hgf, Hif1a, Hk3, Hsf1, Hsp90aa1, Hspa8, Hspb1, Hsph1, Htra2, Il18rap, Il6, Kat2b, Kdm6b, Keap1, Klf2, Klf4, Lcn2,
Letm1, Lonp1, Lrrc8c, Lrrc8d, Lrrc8e, Lrrk2, Map2k4, Map2k7, Map3k5, Mapk13, Mapk7, Mapk8, Mapk9, Mapkap1, Mb, Mdm2, Meak7, Met, Mgat3, Mgst1, Micu1, Mir100, Mir137, Mir204, Mir29b-1,
Mir29b-2, Mir29c, Mir30b, Mir434, Mir451a, Mir7b, Mir9-1, Mir9-2, Mir9-3, Mir99a, Mlst8, Mmp2, Mmp3, Mpo, Msra, Mt1, Mt2, Mt3, Mtor, Myb, Mylk, Naglu, Ncoa7, Net1, Nfe2l2,
Ngb, Ngfr, Ninj1, Nlk, Nlrp3, Nme8, Nos3, Nox1, Nppa, Nqo1, Nr4a2, Ogg1, Oser1, Oxr1, Oxsr1, Pam, Park7, Parp1, Pawr, Pcgf2, Pck1, Pcna, Pdcd10, Pdgfd, Pdgfra,
Pdgfrb, Pdk2, Penk, Pex10, Pex12, Pex13, Pex14, Pex2, Pex5, Pik3ca, Pink1, Pjvk, Pkd2, Pla2r1, Plec, Plekha1, Pml, Pnpla8, Pnpt1, Ppargc1a, Ppef2, Ppia, Ppif, Ppp5c, Prdx1,
Prdx2, Prdx3, Prdx5, Prkaa1, Prkaa2, Prkcd, Prkd1, Prkn, Prkra, Prr5l, Psap, Ptgs2, Ptprk, Pycard, Pycr1, Pycr2, Pyroxd1, Rack1, Rad52, Rbfox2, Rbm11, Rbx1, Rcsd1, Reg3b, Rela,
Relb, Rhob, Ripk1, Ripk3, Rnf146, Romo1, Rps3, Rptor, Scly, Scn2a, Scn7a, Selenon, Selenos, Serpinb6a, Serpinb6b, Serpinb6c, Serpinb6d, Serpinb6e, Sesn2, Setx, Sin3a, Sirpa, Sirt1, Sirt2, Sirt6,
Slc11a2, Slc12a1, Slc12a6, Slc1a1, Slc25a14, Slc25a23, Slc25a24, Slc2a1, Slc2a4, Slc4a11, Slc7a11, Slc8a1, Smpd3, Snca, Sod1, Sod2, Sod3, Sphk1, Src, Srxn1, Stat6, Stau2, Stk24, Stk25, Stk26,
Stk39, Stox1, Stx2, Stx4a, Tbc1d24, Tet1, Tifab, Tldc2, Tmem161a, Tmigd1, Tnfaip3, Top2b, Trap1, Trex1, Trim25, Trp53, Trp53inp1, Trpa1, Trpc6, Trpm2, Trpv3, Trpv4, Tsc1, Tspo, Txn1,
Txndc2, Ucp1, Usp15, Vkorc1l1, Vps13a, Vrk2, Wnk1, Wnk3, Wnt16, Xbp1, Xrcc5, Xrcc6, Ybx3, Zc3h12a, Zfp277, Zfp36l1, Zfp580
